# bronchiolitis obliterans

Organism: Rattus norvegicus
Source: Rat Genome Database disease ontology annotations
Evidence codes: IEP expression pattern; IMP mutant phenotype; ISO sequence orthology

A obstructive lung disease involving obstruction of the bronchioles due to inflammation and fibrosis which occurs as a complication of various lung conditions or physiological insults.

Genes annotated directly (35):
- Nos2 (nitric oxide synthase 2): ISO PMID:11112135
- Ccl22 (C-C motif chemokine ligand 22): ISO PMID:20628341
- Cd86 (CD86 molecule): IMP PMID:11266944
- Ccl2 (C-C motif chemokine ligand 2): IMP PMID:14611812
- Ccr2 (C-C motif chemokine receptor 2): ISO PMID:11518728
- Ccl17 (C-C motif chemokine ligand 17): ISO PMID:18785972
- Cxcl9 (C-X-C motif chemokine ligand 9): ISO PMID:12097412; ISO PMID:16709871
- Ace (angiotensin I converting enzyme): IMP PMID:17097496
- Scgb1a1 (secretoglobin family 1A member 1): ISO PMID:11981419
- Il1rn (interleukin 1 receptor antagonist): ISO PMID:11889437
- Mbl2 (mannose binding lectin 2): resistance, ISO PMID:19104434
- Edn1 (endothelin 1): ISO PMID:9595474
- Csf2 (colony stimulating factor 2): IEP PMID:18557728
- Cxcr3 (C-X-C motif chemokine receptor 3): ISO PMID:12097412; ISO PMID:16709871
- Foxp3 (forkhead box P3): IEP PMID:19840961
- Sftpd (surfactant protein D): ISO PMID:18347569
- Cxcl11 (C-X-C motif chemokine ligand 11): ISO PMID:12097412
- Adora2a (adenosine A2a receptor): ISO PMID:19766783
- Il13ra2 (interleukin 13 receptor subunit alpha 2): ISO PMID:17182591
- Mmp9 (matrix metallopeptidase 9): ISO PMID:20417130
- Il4 (interleukin 4): IEP PMID:18557728
- Il6 (interleukin 6): ISO PMID:20393404
- Il17a (interleukin 17A): ISO PMID:20393404
- Nos3 (nitric oxide synthase 3): IEP PMID:15136885
- Cxcl10 (C-X-C motif chemokine ligand 10): ISO PMID:12097412; ISO PMID:16709871
- Ifng (interferon gamma): ISO from CTD PMID:16137903
- Il13 (interleukin 13): ISO PMID:17182591
- Tlr9 (toll-like receptor 9): ISO PMID:20227302
- Gzmb (granzyme B): ISO PMID:19737140
- Hmox1 (heme oxygenase 1): ISO PMID:12973103
- Nod2 (nucleotide-binding oligomerization domain containing 2): ISO PMID:18158963
- Il13ra1 (interleukin 13 receptor subunit alpha 1): ISO PMID:17182591
- Ccl5 (C-C motif chemokine ligand 5): IEP PMID:19840961; IMP PMID:14611812
- Muc1 (mucin 1, cell surface associated): ISO PMID:16969297
- Ccl7 (C-C motif chemokine ligand 7): IEP PMID:22215510

Further genes annotated to more specific terms (2):
- Tnfrsf1a (TNF receptor superfamily member 1A)
- Tnfrsf1b (TNF receptor superfamily member 1B)

Identifier: DOID:2799
Synonyms: bronchiolitis exudativa; bronchiolitis fibrosa obliterans; Constrictive Bronchiolitides; Constrictive Bronchiolitis; Exudative Bronchiolitides; Exudative Bronchiolitis
Parent terms: is a bronchiolitis; is a interstitial lung disease
Child terms with annotated genes: Organizing Pneumonia (2)
